decreased polyuridylation-dependent decapping of nuclear-transcribed mRNA
Schizosaccharomyces pombe, PomBase single-locus phenotype annotations

A cellular process phenotype observed in the vegetative growth phase of the life cycle in which the occurrence of polyuridylation-dependent decapping of nuclear-transcribed mRNA is decreased. All RNA decapping may be decreased, or one or more specific RNA molecules may be selectively affected.

Identifier: FYPO:0002833
Synonyms: decreased poly(U)-dependent decapping of nuclear-transcribed mRNA; decreased polyuridylation-dependent decapping of nuclear-transcribed mRNA during vegetative growth; reduced polyuridylation-dependent decapping of nuclear-transcribed mRNA
Parent terms: is a abnormal deadenylation-independent decapping of nuclear-transcribed mRNA

Genes whose perturbation gives this phenotype (1):
- lsm1 (mRNA-decapping complex subunit Lsm1): lsm1delta (deletion, Substance quantification) PMID:19430462
